lymphocyte mediated immunity
Macaca mulatta, Gene Ontology annotations

Any process involved in the carrying out of an immune response by a lymphocyte.

Identifier: GO:0002449
Parent terms: is a leukocyte mediated immunity
Child terms with annotated genes: natural killer cell mediated immunity (33); T cell mediated immunity (19); B cell mediated immunity (82)
Aspect: biological process
Evidence codes: IEA electronic annotation

Genes annotated directly (1):
- LYST (lysosomal trafficking regulator): involved in, IEA

Further genes annotated to more specific terms (130):
A0A0B4J1D2 A0A1D5Q4P2 A0A1D5Q4U0 A0A1D5Q6P8 A0A1D5QG59 A0A1D5QWN5 A0A5F7Z831 A0A5F7Z919 A0A5F7ZBK1 A0A5F7ZCW9 A0A5F7ZFP0 A0A5F7ZGG3 A0A5F7ZIK9 A0A5F7ZK07 A0A5F7ZKJ6 A0A5F7ZLX2 A0A5F7ZNN1 A0A5F7ZPD6 A0A5F7ZPE0 A0A5F7ZSD1 A0A5F7ZT89 A0A5F7ZUR1 A0A5F7ZVF3 A0A5F7ZWI2 A0A5F7ZX70
A0A5F7ZYH7 A0A5F8A442 A0A5F8A587 A0A5F8A5J1 A0A5F8A5V0 A0A5F8A8G1 A0A5F8AB97 A0A5F8ABZ4 A0A5F8AD47 A0A5F8AD54 A0A5F8ADS5 A0A5F8AF16 A0A5F8AGS5 A0A5F8AH97 A0A5F8AHQ4 A0A5F8AK35 A0A5F8AKA0 A0A5F8AL51 A0A5F8APD5 A0A5F8ATP7 AIRE BATF BTN3A3 C1QB C1QC
C1S C4BPA C5 CARD9 CD19 CD2 CD226 CD40 CD40LG CD46 CD81 CD8A CEBPG CORO1A CR1 CR1L CR2 CSF2RB CTSC CTSH EMP2 EXOSC3 F6QQP0 F6S178 F7GMK4
F7HL06 FCER1A FCER1G FCER2 FCGR1A FCGR2A FCGR3 FCRLB GRB2 GZMB H9H2S9 H9H2V9 H9H333 H9H4Y2 H9H523 H9H5G1 HCST IGLL1 IL2RB IL9R JAG1 KIF5B KLRC1 KLRC2 KLRD1
KLRK1 LOC106998081 LOC106999628 LOC694076 LOC694135 LOC694341 LOC694466 LOC694600 LOC714190 MSH2 MYO1G NBN NECTIN2 NKG7 NXPE3 PCYT1A PIK3CB PIK3R1 PLEKHM2 PRF1 PVR SANBR SNAP23 STX11 STXBP2
TRAF3IP2 VAMP7 VAMP8 VAV1 ZP3
